Decreased circulating C1q concentration
Homo sapiens, Human Phenotype Ontology gene annotations

Concentration or activity of the C1q protein in the blood circulation below the lower limit of normal. C1q is the first component of the classical pathway and is composed of the C1qA chain, C1qB chain, and C1qC chain, which are encoded by C1qA, C1qB, and C1qC genes.

Identifier: HP:0034601
Parent terms: is a Reduced circulating complement concentration

Genes with this phenotype in their diseases (2):
- C1QB (complement C1q B chain): C1q Deficiency 2 (OMIM:620321, 1/1)
- C1QC (complement C1q C chain): C1q Deficiency 3 (OMIM:620322, 3/3)
